GO term: negative regulation of mitophagy
Species: Canis lupus familiaris
Database: Gene Ontology annotations
Description: Any process that stops, prevents or reduces the frequency, rate or extent of mitophagy.
Identifier: GO:1901525
Synonyms: down regulation of macromitophagy; down-regulation of macromitophagy; downregulation of macromitophagy; negative regulation of macromitophagy
Parent terms: is a negative regulation of macroautophagy; is a regulation of mitophagy; is a negative regulation of autophagy of mitochondrion
Regulates: negatively regulates mitophagy
Child terms with annotated genes: negative regulation of type 2 mitophagy (1)
Aspect: biological process
Evidence codes: IEA electronic annotation; IMP mutant phenotype

Genes annotated directly (1):
- TSPO (translocator protein): involved in, IMP PMID:25470454; IEA

Genes annotated directly: involved in, IEA (4):
- FBXL4 (F-box and leucine rich repeat protein 4)
- USP30 (ubiquitin specific peptidase 30)
- PPTC7 (protein phosphatase targeting COQ7)
- PINK1 (PTEN induced kinase 1)

Further genes annotated to more specific terms (1):
- VPS13C (vacuolar protein sorting 13 homolog C)
